neuronal signal transduction
Sus scrofa, Gene Ontology annotations

The process in which an activated neuronal cell receptor conveys information down a signaling pathway, resulting in a change in the function or state of a cell. This process may be intracellular or intercellular.

Identifier: GO:0023041
Parent terms: is a signal transduction
Aspect: biological process
Evidence codes: IBA biological aspect of ancestor; IEA electronic annotation; ISS sequence or structural similarity

Genes annotated directly (3):
- RTN4R (reticulon 4 receptor): involved in, IEA
- P2RY11 (purinergic receptor P2Y11): involved in, IEA
- MACO1 (macoilin 1): involved in, IEA; ISS; IBA
